# purine-nucleoside phosphorylase activity

Organism: Caenorhabditis elegans
Source: Gene Ontology annotations
Aspect: molecular function
Evidence codes: IBA biological aspect of ancestor; IEA electronic annotation

Catalysis of the reaction: purine nucleoside + phosphate = purine + alpha-D-ribose 1-phosphate.

Genes annotated directly (2):
- B0228.7 (S-methyl-5'-thioadenosine phosphorylase): enables, IEA
- pnp-1 (Purine nucleoside phosphorylase): enables, IEA; IBA

Identifier: GO:0004731
Parent terms: is a pentosyltransferase activity
Child terms with annotated genes: S-methyl-5-thioadenosine phosphorylase activity (1); guanosine phosphorylase activity (1)
